16529784-Table6
Homo sapiens, Harmonizome dataset GeneSigDB Published Gene Signatures

Study: PMID:16529784
Link: http://genesigdb.org/genesigdb/signaturedetail.jsp?signatureId=16529784-Table6
Set type: PubMedID
Association: gene-PubMedID associations by PubMedID of publication reporting gene signature
Measurement: association by data aggregation

Genes (10):
- NQO1 (NAD(P)H quinone dehydrogenase 1)
- CYP1A1 (cytochrome P450 family 1 subfamily A member 1)
- ALDH3A1 (aldehyde dehydrogenase 3 family member A1)
- CYP1B1 (cytochrome P450 family 1 subfamily B member 1)
- HMOX1 (heme oxygenase 1)
- XRCC5 (X-ray repair cross complementing 5)
- GSTA1 (glutathione S-transferase alpha 1)
- SOD2 (superoxide dismutase 2)
- HSPA1A (heat shock protein family A (Hsp70) member 1A)
- MT1A (metallothionein 1A)
